Organism: Mus musculus
Source: miEAA, TransmiR Transcription factors precursor

microRNAs (2):
- mmu-mir-101c
- mmu-mir-6236

microRNA set: Taf1
